GO term: negative regulation of RNA polymerase II regulatory region sequence-specific DNA binding
Species: Homo sapiens
Database: Gene Ontology annotations
Description: Any process that stops, prevents or reduces the frequency, rate or extent of RNA polymerase II regulatory region sequence-specific DNA binding.
Identifier: GO:1903026
Synonyms: down regulation of RNA polymerase II regulatory region sequence-specific DNA binding; down-regulation of RNA polymerase II regulatory region sequence-specific DNA binding; downregulation of RNA polymerase II regulatory region sequence-specific DNA binding
Parent terms: is a regulation of RNA polymerase II regulatory region sequence-specific DNA binding; is a negative regulation of transcription regulatory region DNA binding
Aspect: biological process
Evidence codes: IGI genetic interaction

Genes annotated directly (1):
- ZNF593 (zinc finger protein 593): involved in, IGI with POU2F2 PMID:9115366
